Doyne honeycomb retinal dystrophy
Rattus norvegicus, Rat Genome Database disease ontology annotations

A retinal drusen characterized by yellow-white deposits (drusen) that accumulate beneath the retinal pigment epithelium in the posterior pole of the eye in a honeycomb pattern and that has material basis in mutations in the EFEMP1 gene on chromosome 2p16.

Identifier: DOID:0060745
Synonyms: DHRD; Malattia Leventinese
Parent terms: is a autosomal dominant disease; is a optic disk drusen; is a retinal drusen
Evidence codes: ISO sequence orthology; ISS sequence or structural similarity

Genes annotated directly (2):
- Prph2 (peripherin 2): ISO from ClinVar PMID:11139241
- Efemp1 (EGF-like fibulin extracellular matrix protein 1): ISO from CTD; ISO from OMIM; ISO PMID:10369267; 4 more
